Organism: Homo sapiens
Source: Harmonizome dataset DGIdb Drug Targets 2026
Set type: drug
Association: protein-drug associations by data aggregation and curation
Measurement: association by data aggregation

Genes (31):
- KCNA10 (potassium voltage-gated channel subfamily A member 10)
- XBP1 (X-box binding protein 1)
- CACNA1I (calcium voltage-gated channel subunit alpha1 I)
- DRD5 (dopamine receptor D5)
- DRD2 (dopamine receptor D2)
- CACNA1H (calcium voltage-gated channel subunit alpha1 H)
- DRD3 (dopamine receptor D3)
- THPO (thrombopoietin)
- DRD4 (dopamine receptor D4)
- RXRA (retinoid X receptor alpha)
- NPSR1 (neuropeptide S receptor 1)
- CYP2D6 (cytochrome P450 family 2 subfamily D member 6 (gene/pseudogene))
- HTR2A (5-hydroxytryptamine receptor 2A)
- MPHOSPH8 (M-phase phosphoprotein 8)
- PPARD (peroxisome proliferator activated receptor delta)
- HIF1A (hypoxia inducible factor 1 subunit alpha)
- HTR1A (5-hydroxytryptamine receptor 1A)
- MTOR (mechanistic target of rapamycin kinase)
- DRD1 (dopamine receptor D1)
- CBX1 (chromobox 1)
- MAPK1 (mitogen-activated protein kinase 1)
- HRH1 (histamine receptor H1)
- ATXN2 (ataxin 2)
- ATAD5 (ATPase family AAA domain containing 5)
- KCNH2 (potassium voltage-gated channel subfamily H member 2)
- IDH1 (isocitrate dehydrogenase (NADP(+)) 1)
- KDM4A (lysine demethylase 4A)
- TP53 (tumor protein p53)
- CYP2C19 (cytochrome P450 family 2 subfamily C member 19)
- CYP3A4 (cytochrome P450 family 3 subfamily A member 4)
- AR (androgen receptor)

Gene set: PIMOZIDE
Link: https://dgidb.org/results?searchType=drug&searchTerms=PIMOZIDE
